Organism: Mus musculus
Source: miEAA, miRPathDB GO Biological process mature

microRNAs (1):
mmu-miR-3964

microRNA set: vesicle localization
